# actin filament severing

Organism: Arabidopsis thaliana
Source: Gene Ontology annotations
Aspect: biological process
Evidence codes: IBA biological aspect of ancestor; IDA direct assay; IEA electronic annotation

The process in which an actin filament is broken down into smaller filaments.

Genes annotated directly (4):
- VLN3 (villin 3): acts upstream of or within, IDA PMID:20807878 | involved in, IBA
- VLN2 (villin 2): involved in, IBA
- VLN4 (villin 4): acts upstream of or within, IDA PMID:21275995 | involved in, IBA; IEA
- VLN5 (actin filament bundling protein P-115-ABP protein): involved in, IBA; IEA

Shown not to apply (1):
- VLN1 (villin-like 1): involved in, IDA PMID:15659626

Identifier: GO:0051014
Synonyms: F-actin severing
Parent terms: is a actin filament-based process
